# granulocyte colony-stimulating factor signaling pathway (GO:0038158)

Organism: Mus musculus
Source: miEAA, GO Annotations indirect mature

microRNAs (22):
mmu-miR-466f, mmu-miR-466n-5p, mmu-miR-374c-5p, mmu-miR-466j, mmu-miR-344e-3p, mmu-miR-677-5p, mmu-miR-410-3p, mmu-miR-466l-5p, mmu-miR-369-3p, mmu-miR-466f-5p, mmu-miR-466h-5p, mmu-miR-511-3p, mmu-miR-466k, mmu-miR-374b-5p, mmu-miR-669m-5p, mmu-miR-466m-5p, mmu-miR-466i-5p, mmu-miR-466d-5p, mmu-miR-26a-5p, mmu-miR-467e-5p, mmu-miR-467h, mmu-miR-344d-3p
